Gene set: Peripheral Nervous System Development (GO:0007422)
Species: Homo sapiens
Database: Enrichr library GO Biological Process 2026
Set type: genes annotated to a Gene Ontology biological process
Resource: http://www.geneontology.org/

Genes (20):
ALDH3A2, SOX10, ADGRB1, NF1, GSTM3, NEUROG3, GFRA3, PMP22, SOX8, NRG1, SERPINI1, NFASC, SCN8A, GDNF, ERBB3, UGT8, ADGRB2, EGR2, GPC1, ADGRG6
